# COLCHICINE

Organism: Homo sapiens
Source: DGIdb

Targets (51):
- ABCB1 (ATP binding cassette subfamily B member 1): PharmGKB, TEND
- ANPEP (alanyl aminopeptidase, membrane): NCI
- AR (androgen receptor): DTC
- ATAD5 (ATPase family AAA domain containing 5): DTC
- BDNF (brain derived neurotrophic factor): NCI
- BRD4 (bromodomain containing 4): inhibitor; GuideToPharmacology
- CREBBP (CREB binding lysine acetyltransferase): DTC
- CXCL8 (C-X-C motif chemokine ligand 8): DTC
- CYP1A2 (cytochrome P450 family 1 subfamily A member 2): DTC
- CYP2B6 (cytochrome P450 family 2 subfamily B member 6): NCI
- CYP2C19 (cytochrome P450 family 2 subfamily C member 19): DTC
- CYP2C9 (cytochrome P450 family 2 subfamily C member 9): DTC
- CYP2D6 (cytochrome P450 family 2 subfamily D member 6 (gene/pseudogene)): DTC, PharmGKB
- CYP3A4 (cytochrome P450 family 3 subfamily A member 4): DTC
- GFAP (glial fibrillary acidic protein): NCI
- GLRA1 (glycine receptor alpha 1): inhibitor; GuideToPharmacology
- GLRA2 (glycine receptor alpha 2): inhibitor; GuideToPharmacology
- GMNN (geminin DNA replication inhibitor): DTC
- IL18 (interleukin 18): NCI
- ITGB2 (integrin subunit beta 2): NCI
- JUN (Jun proto-oncogene, AP-1 transcription factor subunit): DTC
- MAP2 (microtubule associated protein 2): NCI
- NFE2L2 (NFE2 like bZIP transcription factor 2): DTC
- NRG1 (neuregulin 1): NCI
- NTF3 (neurotrophin 3): NCI
- PAX8 (paired box 8): DTC
- PIK3CG (phosphatidylinositol-4,5-bisphosphate 3-kinase catalytic subunit gamma): NCI
- RARA (retinoic acid receptor alpha): NCI
- RORC (RAR related orphan receptor C): DTC
- SCD (stearoyl-CoA desaturase): NCI
- SLC2A4 (solute carrier family 2 member 4): NCI
- SRI (sorcin): NCI
- TAS2R4 (taste 2 receptor member 4): agonist; GuideToPharmacology
- TAS2R46 (taste 2 receptor member 46): agonist; GuideToPharmacology
- TUB (TUB bipartite transcription factor): TTD
- TUBA1A (tubulin alpha 1a): inhibitor; ChEMBL, DTC
- TUBA1B (tubulin alpha 1b): inhibitor; ChEMBL, DTC
- TUBA1C (tubulin alpha 1c): inhibitor; ChEMBL, DTC
- TUBA3C (tubulin alpha 3c): inhibitor; ChEMBL, DTC
- TUBA3D (tubulin alpha 3d): DTC
- TUBA3E (tubulin alpha 3e): inhibitor; ChEMBL, DTC
- TUBA4A (tubulin alpha 4a): inhibitor; ChEMBL, DTC
- TUBB (tubulin beta class I): inhibitor; ChEMBL, DTC, GuideToPharmacology, TdgClinicalTrial
- TUBB1 (tubulin beta 1 class VI): inhibitor; ChEMBL, DTC
- TUBB2A (tubulin beta 2A class IIa): inhibitor; ChEMBL, DTC
- TUBB2B (tubulin beta 2B class IIb): inhibitor; ChEMBL, DTC
- TUBB3 (tubulin beta 3 class III): inhibitor; ChEMBL, DTC
- TUBB4A (tubulin beta 4A class IVa): inhibitor; ChEMBL, DTC
- TUBB4B (tubulin beta 4B class IVb): inhibitor; ChEMBL, DTC
- TUBB6 (tubulin beta 6 class V): inhibitor; ChEMBL, DTC
- TUBB8 (tubulin beta 8 class VIII): inhibitor; ChEMBL, DTC
